GO term: signaling receptor inhibitor activity
Species: Arabidopsis thaliana
Database: Gene Ontology annotations
Description: Binds to and modulates the activity of a signaling receptor.
Identifier: GO:0030547
Parent terms: is a signaling receptor regulator activity; is a molecular function inhibitor activity
Aspect: molecular function
Evidence codes: IBA biological aspect of ancestor

Genes annotated directly (2):
- AT2G41870 (Remorin family protein): enables, IBA
- AT3G57540 (Remorin family protein): enables, IBA
